# dystrophin-associated glycoprotein complex

Organism: Bos taurus
Source: Gene Ontology annotations
Aspect: cellular component
Evidence codes: IBA biological aspect of ancestor; IEA electronic annotation

A multiprotein complex that forms a strong mechanical link between the cytoskeleton and extracellular matrix; typical of, but not confined to, muscle cells. The complex is composed of transmembrane, cytoplasmic, and extracellular proteins, including dystrophin, sarcoglycans, dystroglycan, dystrobrevins, syntrophins, sarcospan, caveolin-3, and NO synthase.

Genes annotated directly: part of, IEA (6):
SGCD, CAV3, UTRN, SGCE, DAG1, SSPN

Genes annotated directly: part of, IBA (4):
SNTB1, SNTA1, DRP2, SNTB2

Further genes annotated to more specific terms (6):
SGCA, SGCB, SGCG, SGCZ, SNTG1, SNTG2

Identifier: GO:0016010
Synonyms: DGC; dystrophin glycoprotein complex
Parent terms: is a glycoprotein complex; is a plasma membrane protein complex
Child terms with annotated genes: dystroglycan complex (7); syntrophin complex (2)
